# transition metal ion transport

Organism: Homo sapiens
Source: Harmonizome dataset GO Biological Process Annotations 2023
Set type: biological process
Association: gene-biological process associations from curated gene annotations
Measurement: association by literature curation

The directed movement of transition metal ions into, out of or within a cell, or between cells, by means of some agent such as a transporter or pore. A transition metal is an element whose atom has an incomplete d-subshell of extranuclear electrons, or which gives rise to a cation or cations with an incomplete d-subshell. Transition metals often have more than one valency state. Biologically relevant transition metals include vanadium, manganese, iron, copper, cobalt, nickel, molybdenum and silver. (Gene Ontology, GO_0000041)

Genes (33):
ATOX1, ATP2C1, ATP2C2, ATP7A, ATP7B, COX17, CP, CUTC, F3, FTH1, HEPH, HEPHL1, LTF, MELTF, MT3, SLC11A1, SLC11A2, SLC30A1, SLC30A10, SLC30A5, SLC30A6, SLC30A8, SLC30A9, SLC31A1, SLC31A2,
SLC39A13, SLC39A2, SLC39A5, SLC39A8, SLC41A2, TFR2, TFRC, TTYH1

Link: http://amigo.geneontology.org/amigo/term/GO_0000041
